chr8 55492024 55492625
Rattus norvegicus, miEAA, miRBase Cluster precursor

microRNAs (2):
rno-mir-34b, rno-mir-34c
